Organism: Bos taurus
Source: Gene Ontology annotations
Aspect: molecular function
Evidence codes: IBA biological aspect of ancestor; IDA direct assay; IEA electronic annotation; ISS sequence or structural similarity

Genes annotated directly (5):
- CYGB (cytoglobin): enables, IEA
- F1MNQ4: enables, IEA; IBA
- SOD1: enables, IDA PMID:518876; IEA; ISS; IBA
- SOD2: enables, IEA; IBA; ISS
- SOD3: enables, IEA

GO term: superoxide dismutase activity
Catalysis of the reaction: 2 superoxide + 2 H+ = O2 + H2O2.
Identifier: GO:0004784
Synonyms: superoxide:superoxide oxidoreductase activity
Parent terms: is a antioxidant activity; is a oxidoreductase activity, acting on superoxide radicals as acceptor
